Transcription factor: ZNF34 (zinc finger protein 34)
Species: Homo sapiens
Database: ChEA3 tissue library, pancreas
Content: genes co-expressed with the factor in samples of this tissue

Co-expressed genes (300):
SCG5, AIMP1, UTP23, ZNF25, TCEAL2, PRMT9, KCNMB2, TIGD6, CFAP36, ARL14EP, PLEKHF2, TYW2, SVIP, HMGCLL1, BBS12, AASDH, BEX5, SLC25A12, GPRASP2, BEX2, CEP15, HELQ, RGS22, GPRASP1, HTR1F,
TMEM196, EMC3, LYRM2, THAP5, RGS17, BEX1, CLGN, TMEM170B, C9orf72, PPP1R14C, ZNF709, SLC25A26, RAB39B, ATP6V1E1, BTBD8, GC, SEC11C, GPRASP3, BNIP1, DDX24, MTERF4, PRXL2C, GNPDA2, ZNF350, RNF8,
GDAP1, TCEAL4, IFT74, UQCRB, UNC50, SNTG1, RNF180, C8orf76, ZNF175, NOL4, RBM18, NDUFAF6, DHX29, CNTN1, TATDN3, ZFP28, FBXO36, SDHAF4, COX7A2, RTF2, TSNAX, MEI4, FAM229B, NUDT2, MSANTD4,
MIGA1, CHCHD7, FGF12, KIAA0408, GRIA2, POLK, MAP3K2, MICU3, SBDS, NANP, ATP5F1E, THUMPD3, ZCCHC18, FUNDC2, SSX2IP, SERINC1, OARD1, AKAIN1, POLR2K, ZNF226, ZNF17, ARMCX5, SDF2, NKIRAS1, PCDHB7,
MRPL33, SGCE, ZNF570, TMEM60, MORN2, TRIM23, SEC22C, UFSP2, COQ10B, ZXDA, APTX, ALMS1P1, MAP3K15, AIG1, COPRS, NDUFA5, AFTPH, SLC25A53, PEX2, TMEM38B, SCG2, FAM169A, TCEAL3, ZNF510, ABHD10,
ING3, C4orf33, TSGA10, ASNSD1, TRAPPC2B, VMA12, RPL24, PALS2, THOC7, NAP1L2, CEBPZ, TTR, CDS2, DENND6A, TRMT6, NFU1, SLC25A14, VAMP4, ICA1L, NAA20, DTD1, UBE2W, TTC32, ZFAND1, RP1-131F15.2,
RAB9B, PDE4D, KCTD18, FAM171B, BORCS7, ZNF658B, IMPA1P1, SLC71A1, TCEAL1, PRKCE, STXBP5L, OCIAD1, GSTA4, ATP6V1G1, UXT, SMIM26, TMEM242, C18ORF21, CREM, NDUFA6, ARL15, MTHFD2L, MPC1, SAR1B, SHLD3,
COX6C, FAM204A, UCN3, ELAC1, DPY19L1P2, ZFAND2B, IRAK4, PLGRKT, SMIM7, SEC61G, MAGEE2, ATG4A, PET100, SELENOK, NSUN3, RPL31, BAG5, NDUFS4, ZNF559, TOMM7, MRPL54, ZNF304, EID1, INTS12, PIGK,
KBTBD3, ERMARD, RPL30, SRRD, ZNF24, NDUFA1, ARL6, HINT1, FBXL5, CPE, PDK3, PITHD1, METTL14, LHFPL4, TRAPPC13, POLR1F, FBXO30, DNAJC12, ZNG1E, PP2D1, MRPS33, TMX4, LYRM9, TMA7, RBM48,
EMC2, ETFDH, NRXN1, DCTN3, ZNF271P, ZNF23, DYNC2LI1, TTC19, STX8, TMEM178B, PUS3, BRF2, DYNLT3, LZTFL1, ZNG1B, CTA-246H3.8, FRG1, ZSCAN26, NAP1L3, ANXA7, ALDH9A1, HIPK3, RCHY1, THAP9, SRP19,
SELENOT, PAM, NAP1L5, NDUFB9, SLC25A46, NLGN1, ZNF14, PET117, IFT88, EPB41L3, ENPP2, TSR2, RBIS, USP16, VWA5A, HOPX, PKIA, ENSA, GKAP1, BCAP29, NOAZFP, COMMD8, EAF1, NR1D2, RP11-385J1.3,
HS6ST3, RNF6, ZNF502, RPS27A, COX7A2L, PRKAR1A, ZNG1A, PAK3, EXOG, NGDN, TBK1, TERF2IP, MKKS, RSPH1, MAGEH1, LSM3, HCFC2, EPC2, RABGEF1, GPR27, ZNF420, ING2, WDR20, IER3IP1, CRADD
